# RNA polymerase I transcription regulator complex

Organism: Rattus norvegicus
Source: Gene Ontology annotations
Aspect: cellular component
Evidence codes: IEA electronic annotation

A transcription factor complex that acts at a regulatory region of a gene transcribed by RNA polymerase I.

Genes annotated directly (2):
- Taf1a (TATA-box binding protein associated factor, RNA polymerase I subunit A): part of, IEA
- Taf1b (TATA-box binding protein associated factor, RNA polymerase I subunit B): part of, IEA

Further genes annotated to more specific terms (3):
- Tbp (TATA box binding protein)
- Taf1c (TATA-box binding protein associated factor, RNA polymerase 1 subunit C)
- Taf1d (TATA-box binding protein associated factor, RNA polymerase I subunit D)

Identifier: GO:0000120
Parent terms: is a transcription regulator complex; is a nuclear protein-containing complex; part of nucleolus
Child terms with annotated genes: RNA polymerase transcription factor SL1 complex (5); RNA polymerase I core factor complex (2)
